Organism: Mus musculus
Source: Gene Ontology annotations
Aspect: biological process
Evidence codes: IEA electronic annotation; IMP mutant phenotype; ISO sequence orthology

Genes annotated directly (2):
- Fgf10 (fibroblast growth factor 10): involved in, IEA; ISO
- Oprk1 (opioid receptor, kappa 1): involved in, IMP PMID:9463367

Further genes annotated to more specific terms (6):
Neurog1 Tifab Aqp1 Negr1 Ppp3ca Tac4

GO term: regulation of saliva secretion
Any process that modulates the frequency, rate or extent of the regulated release of saliva from a cell or a tissue.
Identifier: GO:0046877
Parent terms: is a regulation of digestive system process; is a regulation of body fluid levels; is a regulation of secretion
Regulates: regulates saliva secretion
Child terms with annotated genes: positive regulation of saliva secretion (4); negative regulation of saliva secretion (2)
